ACVR2B (activin A receptor type 2B)
Homo sapiens, KEA3, The Kinase Library library

Content: substrates predicted from peptide-array kinase motifs

Predicted substrates (688):
RGPD3, WWC2, TRIM33, LAT2, BZW2, PAK2, A2M, NES, ZNF316, SSX3, U2SURP, PODXL2, PCYT1A, KTN1, SENP2, PES1, CAMSAP3, RIOK2, NOL8, OXSR1, SCAF8, TCOF1, MCCC1, MAP1A, SLC9A5,
TPMT, FBXO46, ATN1, FTSJ3, RELA, ZNF511, AVEN, TJP1, CPSF2, RIC8A, RETREG3, XPC, RREB1, ITPRID2, STIMATE-MUSTN1, SENP6, TTN, TRMT13, CCAR1, PRMT6, ITGA2, EIF1AD, CLASP2, ENOX2, NACA2,
TSR1, BSN, KAT6A, SPAG1, SRRT, SERBP1, IP6K2, FANCM, CTU2, EVA1B, UNC93B1, EIF4G1, SAFB, SCD5, OTUD4, RABGAP1L, SPAG9, SAMD14, CC2D1A, SSX2B, VAT1L, NPHP1, DENND2B, XRCC4, BRF1,
SLF2, YLPM1, ABT1, MGA, DIS3L2, SBF2, ANKHD1, PLEKHG1, BMS1, MLXIP, ZC3H11B, PJA2, ATRX, NOP56, EPHB2, TMPO, MTRES1, CIBAR1, KDM2B, PPP1R2, ZBTB3, NAPG, UTP18, STK26, CAVIN3,
RPRD2, SMARCA2, PPP1R12A, KRR1, GTF2F1, SKA3, KDM2A, UBR4, SNX19, EPB41L1, PRPF3, HDAC6, PAPOLA, UBTF, ZMYM2, AATF, NEMF, GTF2I, MIER1, SCG2, IKBKB, PAGR1, PRMT3, NFATC4, CDC34,
MYH2, TTF1, EIF2AK4, PRDM16, ZNF652, LIG1, KPNA4, SEPTIN9, BRMS1, TRPC3, PSEN1, SMARCC1, RAPH1, ERICH1, NAP1L1, PTGES3, ACIN1, TBC1D2B, NFRKB, MYBPC1, SHTN1, TYSND1, RNF139, CHM, NASP,
TXLNG, CEP97, MDM2, SLC4A2, CERS4, BRD4, CBL, SHB, DNAJC21, TACC1, ADCY9, DDX41, IGF2R, RANBP2, ARFIP2, WASHC2A, KIF23, DEK, RGPD4, WASHC2C, CTNND1, MIS18BP1, CIAPIN1, RAPGEF1, PWP2,
KLHDC4, GCFC2, USP1, SERPINB5, RPL22L1, CERS2, MCM3, GPATCH2, NRDC, DNAJB2, SETD1A, LARP1, NAA10, MON1A, NEB, CHD8, GOLIM4, BCCIP, RERE, PPP1R2B, OCLN, FBLN2, NPM3, CCNH, WRNIP1,
GON4L, GIT1, MAGED4B, FAM174C, CAVIN4, GPALPP1, FBRSL1, SF3B2, EIF3C, ERCC6L2, TAOK3, ORC6, WDR44, CPD, PDAP1, ZBTB2, CRYBG1, HRC, ESCO2, TMX4, PRPF38A, ZFC3H1, TAX1BP1, GIGYF2, HSP90AA1,
ILF3, TMEM94, NOLC1, IRAG1, G3BP1, PPFIA1, MAPKBP1, THRAP3, PNN, SEC63, EIPR1, CCDC77, SMTNL2, STRN3, RGPD1, PDIA6, TOP2A, DTNBP1, DMXL1, G3BP2, RIOK1, FBXW9, RBM25, LMBRD1, ARID4A,
DNTTIP2, SOX13, LARP7, POP5, PRDM15, SLA, VCP, TMX1, FIP1L1, KCNMB4, EIF3CL, VTN, RBM10, AKAP12, EZR, PHIP, OSBPL10, MICALL2, MCM2, DYNC2I1, ADRM1, PCNP, NUCKS1, ATG9A, MYBBP1A,
PTPN12, POLR2M, SPEN, RPS18, HIRIP3, STX4, AQR, PATJ, ERBIN, SURF6, FTSJ1, ANAPC2, BRIP1, NOL10, ANK2, INO80, BCLAF1, CHD4, ZEB1, MLPH, TGS1, USP42, SSX1, CSE1L, RNF4,
POLR2E, NRCAM, NOP2, SYNE1, CRNKL1, LTV1, SPDYE3, SERGEF, PTGES3L, TVP23C, RANBP3, APC, NUCLEOLIN, EIF4G2, TRAF7, RPS6KB2, MORC2, RNF7, INTS1, ZNF704, ZNF106, BOD1L1, ANKS3, PTK2, ARFGEF2,
TJP2, DNAJC2, CTNNA2, ASAP2, NUPR1, SERPINA10, PACSIN3, ZNF697, ASAP1, CADPS2, ZC3H8, NOM1, ADNP, EIF2B5, PRPF40A, MYH7, IFT38, XRN1, LPXN, ZEB2, CDC42BPA, SMARCAD1, FYB1, RILP, ORC1,
FAM13A, CNNM3, GCOM1, CAV1, PACSIN1, MIER3, RGPD2, MYLK, KDM4C, STK39, STIMATE, MCM10, CHRDL2, ARID4B, OSTF1, DDX50, MYH11, SUDS3, INF2, NAP1L4, BOP1, RETREG2, GPATCH11, CHD7, NEK1,
CETN2, DHX57, CLASP1, VPS13A, SPECC1L, MYBL2, FBP2, INCENP, PEX14, NFKBIA, NBAS, PRPF40B, CHAMP1, STX16, SCRIB, SLC12A4, CREBBP, MAP3K4, ZBTB1, SVIL, RABGAP1, MYH1, TUBB3, CLNS1A, EIF5,
BZW1, CEP162, RCOR1, PAXBP1, JADE3, KMT2B, SPP1, RRP1B, USP16, TRMT112, HAUS7, USP15, WAPL, PLEKHF1, HTATSF1, QSER1, EIF3B, RCOR2, IGFBP2, MATR3, PPP4R3B, UBAP2L, SP100, FTO, RPLP1,
CTDP1, RAD9A, ANKLE2, PURB, PPP4R3A, TFIP11, PARD6A, MYRIP, NCOA4, SNIP1, PKP3, HSP90B1, HMOX2, PRUNE2, ACACA, PJA1, SMARCA4, ABCC4, STK3, ARHGEF26, TPR, KRI1, ZNF511-PRAP1, GTF3C4, ZMYND8,
USP39, DPY19L3, EHD2, TOP2B, DHX16, HP1BP3, SZT2, KDM1A, MYOF, SEL1L, GRIP1, RIOK3, PSMD2, BORCS8-MEF2B, ARMCX3, ERBB2, NIPBL, NCAPD2, ZCRB1, ATAD5, SSX7, MSL3, MSH6, KPNA3, PGRMC2,
ZNF687, DCLRE1A, TP53BP1, TADA3, MAST2, STRN4, LIN37, SRSF11, WDR43, SOX10, RPLP0, HDAC2, NEK3, WBP11, PRDM4, MYH6, PPFIBP1, PCLO, XRCC1, SMARCD3, SRFBP1, SSX2, RSF1, CHD1, CIRSR,
TSR3, MNMIP1, SFSWAP, NOA1, PDCL, ARHGDIA, F5, DCAF6, PABPC1L2A, VAMP8, ANTXR1, ADIPOR1, NCBP3, SLC38A1, MKI67, CDC37L1, ZDBF2, CLGN, SNRNP70, CREB1, SUPT6H, GTF3C3, ASMTL, BIRC6, EIF2S2,
KIAA1143, RCOR3, SETD1B, RNF213, PPP1R1B, HTT, TUBB1, CHGB, SAFB2, XPO4, SLC7A6OS, VAMP4, SLC38A12, HNF1A, WASF2, RFX3, CFTR, UVSSA, SH3PXD2A, IL16, CPSF3, MFAP1, ESF1, REEP4, UBE2O,
SET, CCDC97, USP10, TVP23B, MRTO4, ZC3H11A, CTNNA3, SARNP, USP14, MAP1B, GTPBP1, LOC102724159, GTF3C1, KIF1B, COIL, BPTF, DDX47, SYNM, PRCC, JRKL, SNN, FAM169A, TRIP12, GAK, FAM174B,
PACS1, DLGAP4, WNK1, ENTR1, PHF14, NCAPH, MPHOSPH10, PSMA3, PGM1, SF3A1, MAP3K7, PRKAA1, NACA, MDC1, SORBS1, SYNE2, MEF2B, SRCAP, MDN1, SPIRE1, HDAC1, VRK3, STIL, NUP98, SPON1,
BNC2, REEP3, USP34, MRE11, MIER2, PRP4K, AKAP8, CAST, LEO1, MAGED4, APP, MCTP2, QSOX2, TP53I13, RB1CC1, CHD9, PLCH1, NCOR1, GPAM, TCF25, ISY1, GTF2A1, EIF4G3, SAP30BP, PELP1,
ANK1, CDC37, RPLP2, ATXN2, FAM161A, STK4, SIRT1, STMN1, NPM1, ARHGAP9, DDX21, CDC45, FERMT2, FKBP8, ZNF777, ENAH, EEF1B2, ZNF276, ERICH4, USO1, PLEKHF2, ALKBH5, MPHOSPH8, MARCHF7, SNAPC5,
DPF2, RBPJ, ERCC6, CASC3, FLCN, DIDO1, SLC6A15, EXO1, NRBP2, PDS5B, BAZ1B, FAM234B, SOX7, GEMIN5, PCM1, PLCE1, HDLBP, PABPC1L2B, IGF2BP2, RBM33, RUBCN, CDYL, PAM, GTPBP4, SSRP1,
YIPF2, GNL2, HNF1B, CEBPZ, WDHD1, GGNBP2, ECD, PAF1, PACC1, INPPL1, EIF5B, UBR5, PNISR
